Bacillus phage Bam35c: curated Gene Ontology annotations
Source: UniProt-GOA
Evidence codes: IDA direct assay

peptidoglycan muralytic activity (molecular function, GO:0061783)
- Q6X3T9 (lysozyme): enables, IDA PMID:16885461
